Organism: Mus musculus
Source: Alliance of Genome Resources curated wild-type expression
Aspect: anatomical structure

Genes expressed here (14):
- Apoc2 (apolipoprotein C2): (TS28, RNA in situ) PMID:21059267
- Arg1 (arginase, liver): (TS27, RNA in situ) PMID:12049781
- Creb1 (cAMP responsive element binding protein 1): (TS26, immunohistochemistry) PMID:21408140
- Dspp (dentin sialophosphoprotein): (TS27, immunohistochemistry) PMID:16937369
- Fgfr4 (fibroblast growth factor receptor 4): (TS28, immunohistochemistry) PMID:12769260
- Lpcat1 (lysophosphatidylcholine acyltransferase 1): (TS28, RNA in situ) PMID:16864775
- Lpl (lipoprotein lipase): (TS28, RNA in situ) PMID:21059267
- Pdgfra (platelet derived growth factor receptor, alpha polypeptide): (TS26, immunohistochemistry) PMID:22730381; (TS27, RNA in situ) PMID:9374392; 1 more
- Phf14 (PHD finger protein 14): (TS28, immunohistochemistry) PMID:22730381
- Retnla (resistin like alpha): (TS27, immunohistochemistry) PMID:15117738
- Sftpa1 (surfactant associated protein A1): (TS26, immunohistochemistry) PMID:12439781
- Vegfa (vascular endothelial growth factor A): (TS27, RNA in situ) PMID:10813585; (TS28, RNA in situ) PMID:10813585
- Vim (vimentin): (TS26, immunohistochemistry) PMID:22730381
- Vwa2 (von Willebrand factor A domain containing 2): (TS27, immunohistochemistry) PMID:14506275

Further genes annotated to more specific terms (64):
Ace2 Adgrf5 Aqp5 Arf6 Ccn2 Cdh1 Cebpa Cebpd Cela1 Cep164 Chrna5 Col1a1 Col1a2 Ctnnb1 Epas1 Fermt1 Fgfr2 Foxa2 Foxp2 Fras1 Gata6 Gprc5a Gpx1 Grhl2 Hmgn2
Hopx Irx1 Itga6 Kdr Ksr1 Lamp3 Lepr Limk2 Lmo4 Lrrk2 Mcrip1 Mki67 Myb Napsa Ncoa4 Nhs Nkx2-1 Nkx2-9 Npas1 Osmr Pdgfa Pdpn Pecam1 Satb1 Scpep1
Serpina5 Sfta3 Sftpb Sftpc Shh Sox9 Tcf7 Tcf7l1 Tcf7l2 Tgfbr1 Tgfbr2 Thbs3 Tmem116 Twsg1

Structure: alveolar wall
Identifier: EMAPA:35120
Parent terms: part of lung alveolus
Child terms with annotated genes: alveolus epithelium (68)
